# GO0001103 rna polymerase ii repressing transcription factor binding

Organism: Mus musculus
Source: miEAA, miRWalk GO mature

microRNAs (8):
- mmu-miR-140-5p
- mmu-miR-124-3p
- mmu-miR-24-3p
- mmu-miR-181a-5p
- mmu-miR-19b-3p
- mmu-miR-34a-5p
- mmu-miR-301b-3p
- mmu-miR-93-5p
